Disease: congenital nonspherocytic hemolytic anemia 3
Species: Homo sapiens
Database: Rat Genome Database disease ontology annotations
Description: A congenital nonspherocytic hemolytic anemia that has material basis in homozygous or compound heterozygous mutation in the AK1 gene on chromosome 9q34.
Identifier: DOID:0051004
Synonyms: ADENYLATE KINASE DEFICIENCY; CNSHA3; Hemolytic Anemia due to Adenylate Kinase Deficiency
Parent terms: is a autosomal recessive disease; is a congenital nonspherocytic hemolytic anemia
Evidence codes: EXP inferred from experiment; IAGP association of genotype and phenotype

Genes annotated directly (1):
- AK1 (adenylate kinase 1): EXP from CTD; IAGP from OMIM
